Set: FAM83A
Species: Homo sapiens
Database: Harmonizome dataset Pathway Commons Protein-Protein Interactions
Description: family with sequence similarity 83, member A.  (NCBI Entrez Gene Database, 84985)
Link: http://www.ncbi.nlm.nih.gov/gene/84985
Set type: interacting protein
Association: protein-protein associations from low-throughput or high-throughput protein-protein interaction data
Measurement: association by data aggregation

Genes (177):
AAK1, ABL2, ACOX3, ACTB, ACTN4, ACVR1, ACVR1B, ACVR2B, ADAM28, ADCK1, ADK, AFF4, ALDOA, ALPK3, ANAPC5, ANAPC7, ANP32A, ANXA2, AP2A1, AP2B1, AP2M1, ARAF, ATAD3B, ATF2, ATP5F1A,
ATP5F1B, ATP5F1C, AURKA, AURKB, AZI2, BMP2K, BMPR1A, BRAF, BRD3, BRD4, BTK, C2CD5, CAD, CAMK2B, CAMK2D, CAMK2G, CAMKK2, CCNH, CDK1, CDK12, CDK13, CDK2, CDK5, CDK7, CDK9,
CLK1, COQ8A, CSK, CSNK1A1, CSNK1D, CSNK1E, CSNK1G3, CSNK2A1, CSNK2A2, CSNK2B, DCK, DCTPP1, DDR1, DOK1, DOK2, DYRK1A, EIF2AK1, EIF2AK4, EIF3J, EPHB1, EPHB2, EPHB4, FER, FGFR1, FRYL,
FYN, G3BP1, GAK, GAPVD1, GFPT1, GRAMD1A, GSK3A, GSK3B, HCK, HIPK1, HNRNPU, HRNR, HSP90AB1, INPPL1, JAK1, JAK2, KIT, LIMK1, LIMK2, LSM14A, LYN, MAP2K2, MAP3K11, MAP3K2, MAP3K3,
MAP3K4, MAP4K2, MAP4K5, MAPK1, MAPK14, MAPK3, MAPK6, MAPK9, MARK1, MARK2, MARK3, MARK4, MELK, MLLT1, MNAT1, NCK2, NEK11, NEK9, NLK, NQO2, NTRK1, PAK4, PDE4A, PDHA1, PDPK1,
PIP4K2C, PKMYT1, PKN1, PKN3, PLK4, PRKAA1, PRKAB1, PRKAB2, PRKCA, PRKCB, PRKCD, PRKCQ, PRKD2, PRKDC, PTK2, PTK2B, PTPN18, RIPK2, RPS6KA1, RPS6KA2, RPS6KA3, SEC16A, SHC1, SIK2, SIK3,
SLK, SPEG, SRC, SRRM2, SSB, STK16, SYK, TANK, TAOK1, TAOK3, TBK1, TBKBP1, TEC, TESK2, TGFBR1, TMEM94, TMX1, TNFRSF14, TNIK, TNK1, TNK2, TTN, TUBA1B, TYK2, ULK3,
WEE1, YES1
